Gene set: sum
Species: Homo sapiens
Database: Harmonizome dataset GeneRIF Biological Term Annotations
Set type: biological term
Association: gene-biological term associations from literature-supported statements describing functions of genes
Measurement: association by literature curation

Genes (21):
- AGER (advanced glycosylation end-product specific receptor)
- AKT1 (AKT serine/threonine kinase 1)
- APOE (apolipoprotein E)
- BCL2 (BCL2 apoptosis regulator)
- BMP2 (bone morphogenetic protein 2)
- CFTR (CF transmembrane conductance regulator)
- ENO2 (enolase 2)
- GRP (gastrin releasing peptide)
- HLA-DRB1 (major histocompatibility complex, class II, DR beta 1)
- HPX (hemopexin)
- IDH1 (isocitrate dehydrogenase (NADP(+)) 1)
- IFNG (interferon gamma)
- KLK3 (kallikrein related peptidase 3)
- PCA3 (prostate cancer associated 3)
- PON1 (paraoxonase 1)
- SDC1 (syndecan 1)
- SPON2 (spondin 2)
- TGFB1 (transforming growth factor beta 1)
- TNF (tumor necrosis factor)
- TTN (titin)
- VEGFA (vascular endothelial growth factor A)
